Organism: Xenopus tropicalis
Source: Gene Ontology annotations
Aspect: molecular function
Evidence codes: IBA biological aspect of ancestor; IEA electronic annotation

Genes annotated directly: enables, IEA (4):
adap1, adap1l, obscn, adap2

Genes annotated directly: enables, IBA (6):
clvs1 clvs2 pirt rlbp1 ttpa XB5835757

Further genes annotated to more specific terms (34):
amer1 amer2 amer3 avil capg dapp1 exoc1 exoc7 flii frmpd4 gsn hip1 hip1r LOC100496020 mapkap1 picalm picalml plekha1 plekha2 plekha4 plekha5 scin sestd1 snap91 snx14
svil vil1 vill wdr45 wdr45b wipi1 wipi2 zfyve1 zfyve1l

GO term: phosphatidylinositol bisphosphate binding
Binding to phosphatidylinositol bisphosphate.
Identifier: GO:1902936
Parent terms: is a anion binding
Child terms with annotated genes: phosphatidylinositol-4,5-bisphosphate binding (21); phosphatidylinositol-3,4-bisphosphate binding (9); phosphatidylinositol-3,5-bisphosphate binding (10)
